Organism: Homo sapiens
Source: Harmonizome dataset GO Biological Process Annotations 2015
Set type: biological process

Genes (28):
NLRC5, NLRX1, NR1H3, CACTIN, NR1H2, ACOD1, PPARG, INS, ARRB2, RPS19, SERPINB9, CR1, TNFAIP3, MICA, HLA-E, IFI16, PTPN2, A2M, DUSP10, SERPING1, DHX58, ADAR, TRAFD1, MUL1, IRAK3,
SERPINB4, TYRO3, LILRB1

Set: negative regulation of innate immune response
Any process that stops, prevents, or reduces the frequency, rate or extent of the innate immune response. (Gene Ontology, GO_0045824)
Link: http://amigo.geneontology.org/amigo/term/GO:0045824
